Organism: Danio rerio
Source: Alliance of Genome Resources disease annotations
Evidence codes: IEA electronic annotation

Associated genes (1):
- rbm8a (RNA binding motif protein 8A): implicated via orthology, IEA based on RBM8A (Hsa)

Disease: thrombocytopenia-absent radius syndrome
A chromosomal deletion syndrome that is characterized by absence of the radius bone and platelet deficiency and bilateral absence of the radii with the presence of both thumbs and generally transient thrombocytopenia (less than 50 platelets/nL) and that has material basis in compound heterozygosity for a rare null mutation involving the RBM8A gene on chromosome 1q12 on 1 allele and 1 of 2 low-frequency noncoding single-nucleotide polymorphisms in RBM8A on the other.
Identifier: DOID:14699
Synonyms: absent radii and thrombocytopenia; chromosome 1q21.1 deletion syndrome, 200-Kb; radial aplasia-amegakaryocytic thrombocytopenia; radial aplasia-thrombocytopenia syndrome; TAR; TAR syndrome
Parent terms: is a autosomal recessive disease; is a chromosomal deletion syndrome; is a thrombocytopenia; is a Congenital Upper Extremity Deformities
